Organism: Mus musculus
Source: Alliance of Genome Resources disease annotations
Evidence codes: IEA electronic annotation

Associated genes (1):
- Map1b (microtubule-associated protein 1B): implicated via orthology, IEA based on MAP1B (Hsa)

Disease: periventricular nodular heterotopia 9
A periventricular nodular heterotopia characterized as a malformation of cortical development that has material basis in heterozygous mutation in the MAP1B gene on chromosome 5q13.
Identifier: DOID:0061246
Synonyms: PVNH9
Parent terms: is a periventricular nodular heterotopia; is a autosomal dominant disease
